# Retinitis pigmentosa

Organism: Homo sapiens
Source: miEAA, MNDR precursor

microRNAs (5):
hsa-let-7c hsa-mir-1-1 hsa-mir-142 hsa-mir-183 hsa-mir-96
